# nuclear matrix

Organism: Homo sapiens
Source: Gene Ontology annotations
Aspect: cellular component
Evidence codes: EXP inferred from experiment; IBA biological aspect of ancestor; IDA direct assay; IEA electronic annotation; ISS sequence or structural similarity; NAS non-traceable author statement

A dynamic, proteinaceous framework within the nucleus of eukaryotic cells, composed of proteins and RNA, that provides structural support for chromatin organization, gene regulation, and nuclear processes.

Genes annotated directly (90):
- BCL11A (BCL11 transcription factor A): located in, EXP PMID:16704730; IEA
- RUNX1T1 (RUNX1 partner transcriptional co-repressor 1): located in, IDA PMID:10973986
- IFFO1 (intermediate filament family orphan 1): located in, IDA PMID:31548606; IEA
- SATB1 (SATB homeobox 1): located in, EXP PMID:10800076; EXP PMID:18408014; IEA
- HLCS (holocarboxylase synthetase): located in, IDA PMID:14613969
- ARID2 (AT-rich interaction domain 2): located in, NAS PMID:9128241
- HAT1 (histone acetyltransferase 1): located in, EXP PMID:20148353; EXP PMID:23653357; IEA
- PHF10 (PHD finger protein 10): located in, NAS PMID:9128241
- MORC3 (MORC family CW-type zinc finger 3): located in, EXP PMID:11927593; EXP PMID:20501696; IEA
- XPOT (exportin for tRNA): is active in, IBA
- TEP1 (telomerase associated protein 1): located in, IDA PMID:7876352
- GFI1B (growth factor independent 1B transcriptional repressor): located in, IDA PMID:12874834; IEA
- YEATS4 (YEATS domain containing 4): located in, NAS PMID:10913114
- SMARCD1 (SWI/SNF related BAF chromatin remodeling complex subunit D1): located in, NAS PMID:9128241
- ACTB (actin beta): located in, NAS PMID:9128241
- ERCC8 (ERCC excision repair 8, CSA ubiquitin ligase complex subunit): located in, IDA PMID:11782547; IDA PMID:26620705; IEA
- ATN1 (atrophin 1): located in, IDA PMID:10973986
- CLIC4 (CLIC family member 4): located in, IDA PMID:14569596
- MEN1 (menin 1): located in, IDA PMID:12874027
- SPARC (secreted protein acidic and cysteine rich): located in, IDA (part of bladder urothelial cell) PMID:15389586
- CENPW (centromere protein W): located in, EXP PMID:22002061; IEA
- LMNA (lamin A/C): located in, IDA PMID:31548606; IEA
- ATXN3 (ataxin 3): located in, EXP PMID:9580663; IEA
- S100A10 (S100 calcium binding protein A10): located in, NAS PMID:23415230
- CAD (carbamoyl-phosphate synthetase 2, aspartate transcarbamylase, and dihydroorotase): located in, IDA PMID:9525610
- SPTBN4 (spectrin beta, non-erythrocytic 4): located in, IDA PMID:11294830
- MORC2 (MORC family CW-type zinc finger 2): located in, IDA PMID:23260667; IEA
- SRRM1 (serine and arginine repetitive matrix 1): located in, EXP PMID:12624182; EXP PMID:9531537; IEA
- BASP1 (brain abundant membrane attached signal protein 1): located in, IDA PMID:19050011
- CENPF (centromere protein F): located in, IDA PMID:7542657; IEA
- PHB2 (prohibitin 2): located in, IDA PMID:21328542
- BLM (BLM RecQ like helicase): located in, IDA PMID:11309417
- SMC1A (structural maintenance of chromosomes 1A): located in, IDA (existence overlaps interphase) PMID:11590136
- SFPQ (splicing factor proline and glutamine rich): located in, EXP PMID:10653975; EXP PMID:19439179; IDA PMID:19874820; EXP PMID:9848648; 1 more
- ATXN7 (ataxin 7): located in, EXP PMID:10441328; IEA
- STAG1 (STAG1 cohesin complex component): located in, IDA (existence overlaps interphase) PMID:11590136
- SMARCC2 (SWI/SNF related BAF chromatin remodeling complex subunit C2): located in, NAS PMID:9128241
- OGG1 (8-oxoguanine DNA glycosylase): located in, IDA PMID:17148573; IEA
- YY1 (YY1 transcription factor): located in, EXP PMID:18026119; EXP PMID:23385818; EXP PMID:9493912; IEA
- NCOR2 (nuclear receptor corepressor 2): located in, IDA PMID:21328542
- ARFGEF1 (ARF guanine nucleotide exchange factor 1): located in, EXP PMID:14973189; IEA
- KIN (Kin17 DNA and RNA binding protein): located in, IDA PMID:12754299
- STAG2 (STAG2 cohesin complex component): located in, IDA (existence overlaps interphase) PMID:11590136
- SCAF8 (SR-related CTD associated factor 8): located in, EXP PMID:9528809; ISS; IEA
- AKAP8L (A-kinase anchoring protein 8 like): is active in, IBA | located in, IDA PMID:11034899; IDA PMID:16391387; IEA
- TP53 (tumor protein p53): located in, IDA PMID:11080164
- SMARCE1 (SWI/SNF related BAF chromatin remodeling complex subunit E1): located in, NAS PMID:9128241
- SMC3 (structural maintenance of chromosomes 3): located in, IDA (existence overlaps interphase) PMID:11590136
- CHMP1A (charged multivesicular body protein 1A): located in, IDA PMID:11559747; IEA
- NUFIP1 (nuclear FMR1 interacting protein 1): located in, IDA PMID:12941608
- HNRNPA2B1 (heterogeneous nuclear ribonucleoprotein A2/B1): located in, ISS
- PBRM1 (polybromo 1): located in, NAS PMID:9128241
- BRD7 (bromodomain containing 7): located in, NAS PMID:9128241
- POLA1 (DNA polymerase alpha 1, catalytic subunit): located in, IDA PMID:1903085
- RGS12 (regulator of G protein signaling 12): located in, EXP PMID:12024043; IEA
- PPIG (peptidylprolyl isomerase G): located in, EXP PMID:15358154; IEA
- RAD21 (RAD21 cohesin complex component): located in, EXP PMID:10623634; IDA (existence overlaps interphase) PMID:11590136; IEA
- PRPF40A (pre-mRNA processing factor 40A): located in, IDA PMID:16391387; IEA
- ZNF703 (zinc finger protein 703): located in, IDA PMID:21328542
- ACTL6B (actin like 6B): located in, NAS PMID:9128241
- MAEA (macrophage erythroblast attacher, E3 ubiquitin ligase): located in, IDA PMID:16510120; IEA
- LRIF1 (ligand dependent nuclear receptor interacting factor 1): located in, EXP PMID:17455211; IEA
- ACTL6A (actin like 6A): located in, NAS PMID:9128241
- PML (PML nuclear body scaffold): located in, IDA PMID:11080164; IEA
- AHCTF1 (AT-hook containing transcription factor 1): located in, EXP PMID:17098863; IEA
- AKAP8 (A-kinase anchoring protein 8): is active in, IBA | located in, EXP PMID:10601332; ISS; IEA
- GHRHR (growth hormone releasing hormone receptor): located in, IDA PMID:10461027
- CFL1 (cofilin 1): located in, EXP PMID:15580268; IEA
- SMARCC1 (SWI/SNF related BAF chromatin remodeling complex subunit C1): located in, NAS PMID:9128241
- ANXA2 (annexin A2): located in, NAS PMID:23415230
- SMARCA4 (SWI/SNF related BAF chromatin remodeling complex subunit ATPase 4): located in, NAS PMID:9128241
- SMARCD2 (SWI/SNF related BAF chromatin remodeling complex subunit D2): located in, NAS PMID:9128241
- HNRNPM (heterogeneous nuclear ribonucleoprotein M): located in, IDA PMID:19874820
- KIF4A (kinesin family member 4A): located in, EXP PMID:11736643; IEA
- NONO (non-POU domain containing octamer binding): located in, IDA PMID:19874820
- GFI1 (growth factor independent 1 transcriptional repressor): located in, IDA PMID:12874834; IEA
- SNW1 (SNW domain containing 1): located in, IDA PMID:12840015
- DNMT3A (DNA methyltransferase 3 alpha): located in, IDA PMID:12138111
- ATXN1 (ataxin 1): located in, IDA PMID:17557114; IDA PMID:9353120
- SMARCB1 (SWI/SNF related BAF chromatin remodeling complex subunit B1): located in, NAS PMID:9128241
- MBD1 (methyl-CpG binding domain protein 1): located in, EXP PMID:10454587; EXP PMID:10648624; ISS; IEA
- NUMA1 (nuclear mitotic apparatus protein 1): located in, EXP PMID:10075938; IDA PMID:11956313; EXP PMID:1541636; IDA PMID:7962183; 1 more
- ALOX5 (arachidonate 5-lipoxygenase): located in, IDA PMID:19233132; IEA
- HLTF (helicase like transcription factor): located in, NAS PMID:23415230
- HNRNPU (heterogeneous nuclear ribonucleoprotein U): located in, EXP PMID:1324173; IDA PMID:14608463; IDA PMID:8174554; IEA
- CASK (calcium/calmodulin dependent serine protein kinase): located in, IDA PMID:18664494
- DGKQ (diacylglycerol kinase theta): located in, ISS (existence overlaps cellular response to nerve growth factor stimulus); ISS; IEA
- LGALS13 (galectin 13): located in, IDA PMID:29343868; IEA
- DCAF7 (DDB1 and CUL4 associated factor 7): located in, IDA PMID:21328542
- MYB (MYB proto-oncogene, transcription factor): located in, NAS PMID:3014652

Genes annotated directly: located in, IEA (28):
CEBPB, CFL2, CXXC1, ENC1, FOS, GMCL1, GMCL2, HES1, KAT8, LMNB1, MATR3, PAXIP1, PHACTR3, PHF5A, PIAS4, PRKCD, PRKCZ, RNASEL, RUVBL1, RUVBL2, SATB2, SORBS1, SRPK1, TGFB1I1, THOC1,
TINF2, ZNF326, ZNF350

Genes annotated directly: located in, ISS; IEA (10):
VIM, UHRF1, KRT18, FIGN, KIF4B, PSMA6, TENM1, NSMF, KRT8, PSPC1

Complexes and other annotated entities (3):
- Polybromo-associated SWI/SNF ATP-dependent chromatin remodeling complex, ACTL6A variant: located in, NAS PMID:9128241
- Polybromo-associated SWI/SNF ATP-dependent chromatin remodeling complex, ACTL6B variant: located in, NAS PMID:9128241
- SMARCA3 - Annexin A2 - S100-A10 complex: located in, NAS PMID:23415230

Identifier: GO:0016363
Synonyms: nucleoskeleton
Parent terms: is a cellular anatomical structure; part of nuclear lumen
